Curated Gene Ontology annotations of one organism
Evidence codes: ISS sequence or structural similarity

mitochondrial inner membrane (cellular component, GO:0005743)
- MT-CYB (Cytochrome b): located in, ISS

Organism: Sorex minutus
